Phenotype: Aplasia/Hypoplasia of the phalanges of the 5th toe
Species: Homo sapiens
Database: Human Phenotype Ontology gene annotations
Identifier: HP:0010383
Synonyms: Absent/small little toe bones; Absent/small pinkie toe bones; Absent/small pinky toe bones; Absent/underdeveloped pinky toe bones
Parent terms: is a Aplasia/Hypoplasia of the phalanges of the toes; is a Abnormality of the phalanges of the 5th toe
Child terms with annotated genes: Aplasia of the phalanges of the 5th toe (1); Short phalanx of the 5th toe (3); Aplasia/Hypoplasia of the distal phalanx of the 5th toe (2); Aplasia/Hypoplasia of the middle phalanx of the 5th toe (1)

Genes with this phenotype in their diseases (1):
- MAP3K20 (mitogen-activated protein kinase kinase kinase 20): Split-foot malformation-mesoaxial polydactyly syndrome (ORPHA:488232, frequent)

Further genes annotated to more specific terms (4):
- ARID1B (AT-rich interaction domain 1B)
- KCNN3 (potassium calcium-activated channel subfamily N member 3)
- NOG (noggin)
- SMARCA4 (SWI/SNF related BAF chromatin remodeling complex subunit ATPase 4)
